microRNA set: ACCACAG
Species: Sus scrofa
Database: miEAA, miRBase Seed family mature

microRNAs (1):
- ssc-miR-140-3p
